Organism: Homo sapiens
Source: ChEA3 tissue library, endocrine glands
Content: genes co-expressed with the factor in samples of this tissue

Co-expressed genes (300):
TM4SF1, OR5BR1P, OR5BB1P, KRT8P19, RP11-1036E20.7, OR5AN2P, TAFA2, RPL21P104, DUX4L52, RP11-471N19.1, OR5AN1, RNF133, RP5-1166A24.1, HMGA2, ADGRF1, INTS8, HDAC9, HERC5, UACA, LAMC1, MMP17, NFE2L3, LBR, U2SURP, RAD21L1,
LAMB3, RAP1GDS1, IGHV4-31, RASA3, NEK6, RP11-356M20.1, MTDH, GALNT14, MAP4K4, HAVCR1, RP11-17G11.1, RP11-174F8.1, TGFA, CAD, UGT2B7, HK2, CDCA7L, NIBAN1, SP140, SLC17A3, RBM43P1, TLL2, NCBP1, DPYSL3, CHRDL1,
UBASH3B, TBC1D2, BIVM-ERCC5, ZIC2, ALPK2, AC125634.1, CD44, ARL4C, METAP1, RP11-564D11.3, RP13-644M16.5, SMARCC1, NCAPD2, PRRG1, PLEC, MCM6, GBX2, SLC20A1, MKI67, BNC1, BCO1, RP11-381E24.1, WWTR1, EFR3A, PLK2,
NAP1L1, B4GALNT1, TAS2R2, OR5A2, VRK1, OSBPL10, KIF11, NECTIN3, FLG, ABCA12, GALNT7, NYX, AHCTF1, ADA, USP28, AC013444.1, IFNE, ARSL, DHFR, MTHFD1L, VASP, TUBB8P1, SSRP1, NBN, NRP2,
SKA3, TOR4A, ECPAS, YEATS2, MACF1, DOCK4, NSD2, TYMS, NKX2-5, MGAT5B, HKDC1, PRRC2C, MYH15, IPO5, DDX46, TRAF5, ECT2, PTPN14, NUP188, LY6K, SHROOM4, RRAS2, ASAP2, AC007312.3, IPO9,
RPS2P5, TPR, NCEH1, NOLC1, DHX9, ALKBH8, KCNMA1, MACROH2A1, TMPO, PKN3, CARS1, CPA6, EXT1, CEP55, SLC39A10, SLC7A5, PKHD1, ADAMTS3, POP1, PHF14, TAF5L, ANLN, TM4SF18, MSH2, RMP64,
PTPRM, ELFN2, WNT10B, TRNP1, UCK2, SMC3, SMC4, CPNE2, USP25, BTBD16, DCAF13P3, SRPK1, KIF14, PSRC1, MYH16, TPX2, NPM1, FOXM1, CDC27, NCAPH, SLC35F3, IARS1, LRRN4, RP4-576H24.2, ANP32B,
CCT3, PRKDC, CHD1L, LL0XNC01-116E7.1, OR2AG2, AC090945.1, LMNB1, KRT81, CEP170, AFAP1L1, TM4SF19-DYNLT2B, CLNS1A, CDCA7, ZWINT, OSCAR, CAMSAP1, RP11-49I11.2, SGK2, BICC1, RAD54B, DSTNP1, THRAP3, INCENP, ERC2, PDCD11,
ARHGEF2, PTDSS1, RP11-578O24.2, DARS2, FOSL1, CLGN, FLNA, PARP4, EPS8, CSE1L, SMC6, PAX2, SNX18P7, RP3-525L6.2, SLCO1B1, TTC13, RIGI, ZNF860, NUCKS1, FMNL2, ANXA1, RP11-318K12.1, DOCK9, SLCO1B7, XRCC5,
NUS1P2, GPR45, RP11-125H8.1, B3GALT5, SHCBP1, NSMAF, TACC3, ZNF488, BAIAP2L2, PLEKHG1, CDC73, EPRS1, RP11-155N3.4, SACK1D, SLCO1B3, SERTAD4, CACNA2D4, ARHGAP11A, ACTL8, BCAT1, ADPGK, RAB7B, AIMP1P2, CHCHD4P5, DHFRP1,
KIF18B, PLS3, FOXF2, GEMIN5, HSPA4, SIRPD, SAPCD2, DYSF, CHRAC1, CHORDC1, ANKS6, GABRB2, SIRPB1, PKM, ADCY7, TGS1, UPF2, KAAG1, NLGN1, RP5-903E17.2, TFDP1, CCNA2, SF3B2, CTSC, ITGB7,
AC005363.9, S100A16, MCM4, PHF19, ERLIN1, MTA2, ADAMTSL1, RP11-989E6.13, PAX6, RGS20, TP53, RHBDL3, COTL1, PTPRJ, CENPF, WNT7B, DCAF6, NOL8, RP11-195C7.3, TFAP2A, AC114776.1, LFNG, ADAR, TRIM55, CPNE7

Transcription factor: MECOM (MDS1 and EVI1 complex locus)
